response to yeast
Mus musculus, Gene Ontology annotations

Any process that results in a change in state or activity of a cell or an organism (in terms of movement, secretion, enzyme production, gene expression, etc.) as a result of a stimulus from a yeast species.

Identifier: GO:0001878
Parent terms: is a response to fungus
Child terms with annotated genes: detection of yeast (3)
Aspect: biological process
Evidence codes: IDA direct assay; IEA electronic annotation; IMP mutant phenotype; ISO sequence orthology

Genes annotated directly (8):
- Clec7a (C-type lectin domain family 7, member a): acts upstream of or within, IDA PMID:12719478; IDA PMID:14707091; IDA PMID:14726497 | involved in, IDA (occurs in dendritic cell; part of antifungal innate immune response) PMID:19136564
- Crk (Crk proto-oncogene, adaptor protein): involved in, IEA
- Mpo (myeloperoxidase): acts upstream of or within, IMP PMID:10085024
- Clec4n (C-type lectin domain family 4, member n): involved in, IMP (occurs in macrophage; part of antifungal innate immune response) PMID:22041900
- Plcg2 (phospholipase C, gamma 2): involved in, IMP (occurs in macrophage; part of antifungal innate immune response) PMID:22041900
- Elane (elastase, neutrophil expressed): acts upstream of or within, IMP PMID:11907569
- Ptx3 (pentraxin related gene): acts upstream of or within, IMP PMID:14726497
- Ncf1 (neutrophil cytosolic factor 1): acts upstream of or within, IMP PMID:10714686; IMP PMID:11907569

Genes annotated directly: involved in, ISO (11):
Camp, Ang2, Tac1, Ang3, Ang, App, Ang5, Vip, Ang4, Ang6, Npy

Further genes annotated to more specific terms (1):
- Cd209b (CD209b antigen)
